GO0046209 nitric oxide metabolic process
Homo sapiens, miEAA, miRWalk GO mature

microRNAs (48):
- hsa-miR-484
- hsa-miR-125b-5p
- hsa-miR-124-3p
- hsa-miR-17-5p
- hsa-miR-30e-5p
- hsa-miR-1226-3p
- hsa-miR-222-3p
- hsa-miR-149-3p
- hsa-miR-302b-3p
- hsa-miR-204-5p
- hsa-miR-760
- hsa-miR-34c-5p
- hsa-miR-378a-3p
- hsa-miR-34b-5p
- hsa-miR-26b-5p
- hsa-let-7b-5p
- hsa-miR-27b-3p
- hsa-miR-155-5p
- hsa-miR-143-3p
- hsa-miR-501-5p
- hsa-miR-451a
- hsa-miR-25-3p
- hsa-miR-1-3p
- hsa-miR-183-5p
- hsa-miR-302c-3p
- hsa-miR-320a-3p
- hsa-miR-425-5p
- hsa-miR-192-5p
- hsa-miR-16-5p
- hsa-miR-324-3p
- hsa-miR-421
- hsa-miR-302a-3p
- hsa-miR-199a-5p
- hsa-miR-10a-5p
- hsa-miR-335-5p
- hsa-miR-18a-5p
- hsa-miR-375-3p
- hsa-miR-215-5p
- hsa-miR-302d-3p
- hsa-miR-3943
- hsa-miR-193b-3p
- hsa-miR-30c-5p
- hsa-miR-186-5p
- hsa-miR-92a-3p
- hsa-miR-103a-3p
- hsa-miR-185-5p
- hsa-miR-7-5p
- hsa-miR-125a-5p
